Organism: Bos taurus
Source: Gene Ontology annotations
Aspect: molecular function
Evidence codes: IDA direct assay; ISS sequence or structural similarity

Genes annotated directly (3):
- FUT2 (fucosyltransferase 2): enables, IDA PMID:10814703
- FUT1 (fucosyltransferase 1): enables, IDA PMID:10814703; ISS
- FUT2B (fucosyltransferase 2B): enables, IDA PMID:10814703

GO term: alpha-(1,2)-fucosyltransferase activity
Catalysis of the transfer of an L-fucosyl group from GDP-beta-L-fucose to an acceptor molecule to form an alpha-(1->2) linkage.
Identifier: GO:0031127
Synonyms: alpha-(1->2)-fucosyltransferase activity; alpha-1,2-fucosyltransferase activity
Parent terms: is a fucosyltransferase activity
Child terms with annotated genes: galactoside 2-alpha-L-fucosyltransferase activity (3)
